microRNA set: ATG2B
Species: Homo sapiens
Database: miEAA, NPInter mature

microRNAs (54):
- hsa-miR-519d-3p
- hsa-miR-106b-3p
- hsa-miR-4288
- hsa-miR-454-3p
- hsa-miR-181d-5p
- hsa-miR-181c-3p
- hsa-miR-632
- hsa-miR-519c-3p
- hsa-miR-93-3p
- hsa-miR-2052
- hsa-miR-944
- hsa-miR-519b-3p
- hsa-miR-5590-3p
- hsa-miR-212-3p
- hsa-miR-20a-3p
- hsa-miR-29b-2-5p
- hsa-miR-513c-5p
- hsa-miR-4307
- hsa-miR-183-3p
- hsa-miR-603
- hsa-miR-589-3p
- hsa-miR-154-3p
- hsa-miR-17-3p
- hsa-miR-33a-3p
- hsa-miR-4295
- hsa-miR-338-3p
- hsa-miR-3145-3p
- hsa-miR-301a-3p
- hsa-miR-519a-3p
- hsa-miR-3140-3p
- hsa-miR-369-3p
- hsa-miR-142-3p
- hsa-miR-130b-3p
- hsa-miR-29a-3p
- hsa-miR-3666
- hsa-miR-181a-3p
- hsa-miR-514b-3p
- hsa-miR-409-3p
- hsa-miR-4273
- hsa-miR-421
- hsa-miR-106a-3p
- hsa-miR-4262
- hsa-miR-375-3p
- hsa-miR-34b-3p
- hsa-miR-20b-3p
- hsa-miR-301b-3p
- hsa-miR-466
- hsa-miR-374a-3p
- hsa-miR-376c-3p
- hsa-miR-181b-5p
- hsa-miR-132-3p
- hsa-miR-130a-3p
- hsa-miR-29c-3p
- hsa-miR-526b-3p
